Organism: Mus musculus
Source: miEAA, miRTarBase mature

microRNAs (14):
mmu-miR-466i-5p, mmu-miR-297c-5p, mmu-miR-297a-5p, mmu-miR-466d-5p, mmu-miR-466e-5p, mmu-miR-466p-5p, mmu-miR-297b-5p, mmu-miR-1198-5p, mmu-miR-511-3p, mmu-miR-466a-5p, mmu-miR-466l-5p, mmu-miR-1187, mmu-miR-466k, mmu-miR-881-3p

microRNA set: Gatc
